microRNA set: GO0016820 hydrolase activity acting on acid anhydrides catalyzing transmembrane movement of substances
Species: Homo sapiens
Database: miEAA, miRWalk GO mature

microRNAs (3):
- hsa-miR-192-5p
- hsa-miR-215-5p
- hsa-miR-98-5p
